# aryldialkylphosphatase activity

Organism: Sus scrofa
Source: Gene Ontology annotations
Aspect: molecular function
Evidence codes: IBA biological aspect of ancestor; IEA electronic annotation

Catalysis of the reaction: aryl dialkyl phosphate + H2O = dialkyl phosphate + an aryl alcohol.

Genes annotated directly (1):
- PON1 (paraoxonase 1): enables, IBA; IEA

Identifier: GO:0004063
Synonyms: aryltriphosphate dialkylphosphohydrolase activity
Parent terms: is a phosphoric triester hydrolase activity
